Transcription factor: ZNF729 (zinc finger protein 729)
Species: Homo sapiens
Database: ChEA3 tissue library, adipose
Content: genes co-expressed with the factor in samples of this tissue

Co-expressed genes (300):
RP11-553K23.2, SCAMP1, RP11-15H20.8, AP002884.2, HMGN2P27, KCNJ4, PPP1R2P2, RP4-533D7.3, RP1-37E16.12, CTNNA2, MBL3P, RP5-937E21.8, RPL23AP51, PTP4A1P6, SI, RP1-172N19.1, AP005242.1, OR52V1P, LCT, ANKRD62P1, TRIM26BP, CTXN2, RP11-529H20.3, CHRM1, SLC17A6,
CCDC175, CKS1BP7, RP13-210D15.9, LGALS9DP, DDN, OR3A3, RP11-741G21.1, RP11-586K12.13, RP11-402G3.3, XX-FW81066F1.2, TMEM238L, NUS1P2, BRINP3, TRPC5OS, PARP4P3, RP11-262H14.11, RP11-166N6.3, AC073135.8, CICP6, RP11-351O2.2, CLDN34, LINC00674, ZNF705EP, RPL7P42, EVX1,
RP11-401E9.3, TPTE2P5, OR6E1P, CA7, AC005779.2, CTD-2285G11.1, MRPL35P3, RP11-403I13.9, RP4-614O4.11, UGT2B17, SPTLC1P1, HSFY2, CLVS2, CSPG4P5, RPS10P14, CLCA4, YTHDF3, C3orf85, MGAM2, AC004381.8, CDH9, GLUD1P2, RP11-343C2.9, DPPA2P4, GRM5,
RP11-508N22.9, RP11-403F21.4, RP11-672F9.1, ZCCHC12, SLC39A12, RP11-84A14.6, ALPI, RP11-505K9.4, CTD-2547E10.6, RP11-330M2.4, RPL23AP11, AGAP13P, RP11-407P15.1, RP11-123K3.4, AC096579.13, RP11-77K12.5, SPINK7, CTD-2207L17.1, OR52H2P, RP11-213G2.1, OR6F1, CPLX3, RP11-303G3.6, PFN1P4, RP11-686G8.1,
RFPL1, RP11-403I13.4, CTC-295J13.3, RP11-15B24.3, PGBD4P3, UBE2L2, RP11-404P21.9, RP11-157F24.1, PPP1R2P1, RP11-343C2.7, RPSAP41, ST3GAL1P1, ENPP7P1, SRP54-AS1, SMURF2P1, CFAP47, RP11-1223D19.2, TMEM247, DUXAP8, ZNF705A, ANTXRLP1, CEP164P1, OR8T1P, RSU1P2, CEACAM20,
SIGLEC22P, KRT18P60, CATSPERZ, AC016582.2, AC092835.2, RP11-145E5.5, SERTM2, H3P4, DEFB109B, KCNK4, ENPP7P3, PPP1R2P4, GLUD1P6, RP11-885B4.2, PFN1P3, RP11-382B18.5, CTD-2313N18.7, GCSHP3, RP11-119J18.1, RP11-613H2.1, RP11-111F5.5, CH17-270A2.2, HNRNPA1P7, HCG22, RP11-307N16.6,
ENPP7P4, RP11-433C9.3, CCDC196, CALML3, RP3-465N24.5, RP11-267J23.4, CTD-2666L21.1, LY6D, GPR61, AMD1P1, OR2A4, CYP4A26P, GJA9, FAM91A1, GPR79P, BMS1P7, FAM25A, PPP1R2, RP11-23J9.6, PDE4DIPP4, INHCAP, RP11-392E22.5, PRSS51, FAM91A3P, KRT18P7,
RP11-848G14.2, FAM3D, RP11-502M1.1, BMS1P4, RP11-55J15.2, SYNJ2BP-COX16, RP5-875O13.6, MRPL42P4, BP-2171C21.2, ACSM4, ANKRD18CP, TDH, LYPD8, APOA4, CYP4A27P, KNOP1P1, OR2A42, RP11-74C1.2, RP11-6B6.3, STRIP1, RP11-496I2.5, FADS2B, IFITM4P, RP11-182J1.14, TRGV1,
NR2E3, RP11-697N18.3, MIPEPP3, MS4A15, ERLEC1P1, KRTAP5-2, ZNF57, UPK1A, AC144568.4, VPS11, RP11-157L3.6, BMS1P17, OR51K1P, RPL23AP64, SNX18P26, RP11-146E13.5, AC000095.12, RP11-119D9.4, LRRC7, AF001550.9, SMIM2, RP11-425L10.1, RP11-402G3.5, RNY4P13, CD99P1,
ACMSD, RP13-210D15.4, RP11-23J9.7, ARSLP1, KCNJ10, RP11-481L19.3, CCL27, ESRRAP2, AKR1C8, TRIM31, SVIL2P, UBE2Q2P6, PEX5L, RP3-370M22.8, COX7BP2, MT1P3, CDX1, FAM25G, CR848007.2, ATE1OSP, UGT2B7, GOLGA2P2Y, RP11-474N8.9, LA16C-60H5.7, RP11-815J4.6,
RPL23AP53, RP11-369J21.13, RP11-193F5.4, RP11-96L14.7, FSTL5, UBXN8, KHDRBS2, RNASE7, PFN1P6, HNRNPCP2, MISFA, NDP, CCDC192, DASS-23B5.1, RP3-391O22.3, RP11-131M6.1, NBPF5P, PTCHD3P1, RP11-64D22.5, RP11-113C12.4, PYY2, RTP1, RAB3A, RP11-1221G12.2, RP11-506K19.1,
DEFB109D, RP11-248C1.3, CCDC150P1, CYP4F25P, LILRA4, RAB40AL, RPS21P4, RP11-1223D19.1, RP11-795F19.5, SPDYE18, DEFA6, DUXAP4, AC129778.2, ETDB, ANOS2P, OR14A2, DMBT1, RP11-50E11.2, KCNC2, RP11-27I1.4, AC009120.3, SLC25A24P1, RP11-453E17.3, NKX6-2, GLYCAM1
